# CCL19

Organism: Homo sapiens
Source: DGIdb

Targets (4):
- ACKR4 (atypical chemokine receptor 4): agonist; GuideToPharmacology
- CCR7 (C-C motif chemokine receptor 7): agonist; GuideToPharmacology
- CCRL2 (C-C motif chemokine receptor like 2): agonist; GuideToPharmacology
- CXCR3 (C-X-C motif chemokine receptor 3): agonist; GuideToPharmacology
